Organism: Xenopus laevis
Source: Gene Ontology annotations
Aspect: cellular component
Evidence codes: IEA electronic annotation

Genes annotated directly: part of, IEA (6):
gtf2h5.L, gtf2h3.L, gtf2h1.S, gtf2h4.S, gtf2h2.S, gtf2h1.L

GO term: transcription factor TFIIH core complex
The 7 subunit core of TFIIH that is a part of either the general transcription factor holo-TFIIH or the nucleotide-excision repair factor 3 complex. In S. cerevisiae/humans the complex is composed of: Ssl2/XPB, Tfb1/p62, Tfb2/p52, Ssl1/p44, Tfb4/p34, Tfb5/p8 and Rad3/XPD.
Identifier: GO:0000439
Synonyms: core TFIIH complex; SSL2-core TFIIH complex
Parent terms: is a RNA polymerase II transcription regulator complex
